CD4 receptor binding
Mus musculus, Gene Ontology annotations

Binding to a CD4, a receptor found on the surface of T cells, monocytes and macrophages.

Identifier: GO:0042609
Parent terms: is a signaling receptor binding
Aspect: molecular function
Evidence codes: IBA biological aspect of ancestor; IEA electronic annotation; IPI physical interaction; ISO sequence orthology; ISS sequence or structural similarity

Genes annotated directly (8):
- Cd22 (CD22 antigen): enables, IPI with UniProtKB:P05540 PMID:12115612; IBA
- Cd74 (CD74 antigen (invariant polypeptide of major histocompatibility complex, class II antigen-associated)): enables, IEA; ISO
- Fyn (Fyn proto-oncogene, Src family tyrosine kinase): enables, ISO; IEA
- Il16 (interleukin 16): enables, IBA; IEA; ISO
- Lck (lck proto-oncogene, Src family tyrosine kinase): enables, IPI with UniProtKB:P01730 PMID:3262426; IEA; ISO
- Plscr1 (phospholipid scramblase 1): enables, ISS; ISO
- Plscr4 (phospholipid scramblase 4): enables, IEA; ISO
- Spg21 (SPG21, maspardin): enables, ISS; IBA; IEA; ISO

Genes annotated directly: enables, ISO (4):
- Plscr2 (phospholipid scramblase 2)
- Plscr1l1 (phospholipid scramblase 1 like 1)
- H2-Eb2 (histocompatibility 2, class II antigen E beta2)
- H2-Eb1 (histocompatibility 2, class II antigen E beta)
